Organism: Homo sapiens
Source: Enrichr library DisGeNET
Set type: genes associated with a disease
Resource: https://www.disgenet.org

Genes (111):
RPS19 PDS5B TTF2 TCOF1 CASK RUNX2 GAD1 RPL5 CAT TP53 NXF3 MEIS2 MTHFR FGF3 RYK SPP1 GSTM1 SHH CYP1A2 IRF6 EGF CDKN1C CHUK NOS3 SIM2
FGFR3 FGD1 KIF7 MAFB SUMO1 ABCA4 F7 BNC2 FGF10 WDR1 NECTIN1 MTHFD1 TFAP2A NXF2 FOXF2 SOX9 SPRY2 MYC F13A1 CBFB GSTT1 FGFR2 SATB2 TGFB2 PDGFRA
TBX22 CIB1 MN1 RARG MSX1 TP63 MTR SLC32A1 NFIA GAS1 SOX11 FGF2 CDKN1B OSR2 FAF1 DLX5 SMOC1 FOXC2 CHD7 COL11A2 TNS1 GABRB3 BMP2 GNB1 RBP4
RBM10 BHMT2 GOLGB1 ETS1 MTHFS FGF7 PTCH1 FZD4 SLC2A9 MNT ZNF385B FOXE1 BMP4 EVC2 FGF1 FGF8 TGFB1 GRHL3 SLC19A1 FGF9 COL11A1 TGFA SC5D NEDD4L TGFBR2
TBX1 TYMS NHLH1 AHR KDM6A GLI2 FGFR1 TGFB3 COL2A1 DLX6 DLG1

Gene list: Cleft Palate
